Organism: Dictyostelium discoideum
Source: Gene Ontology annotations
Aspect: molecular function
Evidence codes: ISS sequence or structural similarity

Genes annotated directly (1):
- prmt2 (protein arginine methyltransferase): enables, ISS

GO term: histone H3R8 methyltransferase activity
Catalysis of the reaction: S-adenosyl-L-methionine + (histone H3)-arginine (position 8) = S-adenosyl-L-homocysteine + (histone H3-N-methyl-arginine (position 8). This reaction is the addition of a methyl group to the arginine residue at position 8 of histone H3.
Identifier: GO:0140592
Synonyms: histone H3R8 arginine methylase activity; histone H3R8 arginine methyltransferase activity; histone methyltransferase activity (H3-R8 specific); histone-H3R8 methyltransferase activity
Parent terms: is a protein-arginine N-methyltransferase activity; is a histone H3 methyltransferase activity
